# Tissue expression cluster 54: Non-specific - Ribosome

Organism: Homo sapiens
Source: Human Protein Atlas

Genes (181):
AATF, ACTG1, APEX1, BTF3, C12orf57, C14orf93, C1orf35, CCDC174, CCT4, CDK4, CGB7, CIRBP, CNN2, DBR1, DCAF16, DCAF4, DDIT4, DDX27, DPH6, DUT, EEF1A1, EEF1G, EIF2D, EIF2S3, EIF3D,
EIF3E, EIF3F, EIF3H, EIF3L, EIF3M, FAU, FBL, FTSJ1, GID8, HAUS4, HNRNPA0, HNRNPA1, IGBP1, IMPDH2, ITFG2, KDM6A, LDB1, LYRM4, METTL25B, MRE11, MVB12A, NACA, NAP1L1, NIFK, NLE1,
NOA1, NOB1, NONO, NOP53, NOP56, NPM1, NPM3, NR2C2AP, NSA2, NUDT2, PARD3, PCGF1, PFDN5, PHB2, POLDIP3, POLR1D, POLR1E, PQBP1, PRKCSH, PRKRIP1, PRP4K, PTMA, RACK1, RBM15B, RBMX,
RBMX2, RPL10, RPL10A, RPL11, RPL12, RPL13, RPL13A, RPL14, RPL15, RPL17, RPL18, RPL18A, RPL19, RPL21, RPL22, RPL23, RPL23A, RPL24, RPL26, RPL27, RPL27A, RPL28, RPL29, RPL3, RPL30,
RPL31, RPL32, RPL34, RPL35, RPL35A, RPL36, RPL36A, RPL36A-HNRNPH2, RPL36AL, RPL37, RPL37A, RPL38, RPL39, RPL4, RPL41, RPL5, RPL6, RPL7, RPL7A, RPL9, RPLP0, RPLP1, RPLP2, RPS10, RPS11,
RPS12, RPS13, RPS14, RPS15, RPS15A, RPS16, RPS17, RPS18, RPS19, RPS2, RPS20, RPS21, RPS23, RPS24, RPS25, RPS27, RPS27A, RPS28, RPS29, RPS3, RPS3A, RPS4X, RPS5, RPS6, RPS7,
RPS8, RPS9, RPSA, RPSA2, SF3B4, SLC10A3, SMARCAL1, SMC5, SNRPD2, SP1, SYF2, SYTL1, TAF1D, TAMM41, TATDN2, TMEM18, TOP1MT, TP53, TRERF1, TRIM28, TUBB, UBA52, UTP14A, UXT, WRN,
XAB2, XRCC1, ZNF212, ZNF395, ZNF431, ZNF581
